# isolated cryptophthalmia

Organism: Danio rerio
Source: Alliance of Genome Resources disease annotations
Evidence codes: IEA electronic annotation

A cryptophthalmia characterized by absence of the eyelids with skin covering the eye and often an underlying malformed eye.

Associated genes (3):
- frem3 (Fras1 related extracellular matrix 3): implicated via orthology, IEA based on Frem2 (Mmu)
- frem2a (FRAS1 related extracellular matrix 2a): implicated via orthology, IEA based on FREM2 (Hsa), Frem2 (Mmu)
- frem2b (FRAS1 related extracellular matrix 2b): implicated via orthology, IEA based on FREM2 (Hsa), Frem2 (Mmu)

Identifier: DOID:0111717
Synonyms: CRYPTOP; Cryptophthalmos with Microphthalmia and Peters Anomaly; isolated unilateral or bilateral cryptophthalmos; simple ankyloblepharon
Parent terms: is a cryptophthalmia
